Organism: Homo sapiens
Source: Enrichr library DisGeNET
Set type: genes associated with a disease
Resource: https://www.disgenet.org

Genes (13):
- PRSS57 (serine protease 57)
- ERVK-11 (endogenous retrovirus group K member 11)
- SARS1 (seryl-tRNA synthetase 1)
- TFF3 (trefoil factor 3)
- ABO (ABO, alpha 1-3-N-acetylgalactosaminyltransferase and alpha 1-3-galactosyltransferase)
- ERVK-19 (endogenous retrovirus group K member 19, envelope)
- CBLIF (cobalamin binding intrinsic factor)
- KIAA1217 (KIAA1217)
- ACE (angiotensin I converting enzyme)
- RTN2 (reticulon 2)
- BCAR3 (BCAR3 adaptor protein, NSP family member)
- SPECC1 (sperm antigen with calponin homology and coiled-coil domains 1)
- AD10 (Alzheimer disease-10)

Set: Acute gastroenteritis
